Organism: Mus musculus
Source: Enrichr library Allen Brain Atlas
Set type: genes expressed above or below the brain average in a brain structure
Resource: http://www.brain-map.org/

Up-regulated or higher (301):
Aard, Abat, Abhd10, Acaca, Acly, Acsl3, Agr3, Aida, Akr1b1, Aldh1a3, Aldh5a1, Ankrd34a, Ankrd60, Arhgef15, Asb1, Asl, Asnsd1, Atg2b, Atoh1, Atp8b1, Aurka, Bbs5, Bcam, Bche, Brca2,
C14ORF119, C2ORF72, C9ORF64, Calcr, Camp, Carmil3, Casp9, Castor2, Ccdc138, Ccdc158, Ccdc78, Ccdc89, Ccdc97, Ccl28, Cd180, Cd80, Cd83, Cda, Cds2, Ceacam20, Cgref1, Chaf1b, Chchd4, Chrac1, Chrna5,
Cldn1, Col11a2, Cpeb2, Cpne1, Cpxm1, Crip3, Crybg2, Csgalnact2, Csta1, Ctbp2, Gip, Cul4b, Cyp2s1, Cys1, Dand5, Daxx, Dbh, Ddx31, Dennd2c, Dgat1, Dgkq, Dis3, Disp1, Dmac2l, Dnajc25,
Drc11, Dsc2, Dusp10, Egflam, Emx2, En1, Ero1a, Evx1, Fabp1, Fam149a, Fam20c, Fan1, Fgd5, Fgfr1, Flt3l, Fndc8, Foxs1, Gabpa, Galnt1, Galnt2, Galntl5, Gatad1, Gcc1, Glb1, Glra2,
Got1l1, Gp1bb, Gpc5, Grem2, Gtf2a1l, Gtf2e1, Gtpbp4, Gucy2f, Hacd1, Hcrtr1, Hdac6, Hk1, Hmx1, Hsf5, Hspa13, Idh1, Igsf5, Il20ra, Ints12, Ints4, Irx1, Irx2, Irx3, Irx4, Isca2,
Ism1, Itfg2, Kat8, Kcne3, Kcnh8, Krt4, Lig3, Lin28b, Lin9, Lpcat1, Lrrc10, Lrrc46, Lrrc47, Mafk, Maoa, Maob, Map3k8, Ebf3, Marchf8, Mastl, Mavs, Mb, Mcph1, Mcrip1, Mettl27,
Mgat4b, Micall2, Mid2, Mier1, Mill2, Mindy1, Mrm1, Mrpl17, Mrpl35, Mrpl9, Nbr1, Ncam1, Ndp, Nenf, Nhlh2, Nhs, Nkain2, Nlrc4, Nol7, Npas1, Nsdhl, Nsfl1c, Nsmaf, Nudt16l1, Nup153,
Nus1, Oat, Odf4, Oprk1, Pals2, Pank4, Pax7, Pelo, Pex11b, Pfdn4, Pgm1, Pgrmc2, Phb1, Phox2a, Pkd2l1, Plin2, Pnkp, Ppcs, Prkg2, Prmt2, Prodh2, Ptger3, Ptov1, Ptpn11, Tns1,
Pygb, Pygm, Rab34, Rabep1, Rac3, Rbm11, Rbm3, Rbms3, Rcan3, Rfxank, Rgs17, Rimklb, Ripk2, Rit2, Rnf111, Rnf135, Rp1, Rpl12, Rps17, Rragb, Rrm2b, Rrp15, S100a10, S100a9, Sack1d,
Samd3, Sat1, Saxo4, Scn7a, Sdad1, Sec24a, Selenon, Sema6a, Serac1, Setd4, Siral2, Slc10a2, Slc10a4, Slc18a3, Slc23a3, Slc35e3, Sat2, Slc5a7, Slc6a2, Slc6a4, Slco2a1, Smad9, Snrpd1, Snrpd3, Snx10,
Snx30, Snx32, Spag4, Spata24, Spcs2, Spsb1, Srsf1, Ssr1, Ston2, Stx17, Sycp2, Tada2b, Taf1, Tbc1d9b, Tc2n, Tgfbr2, Tm9sf4, Tmeff1, Tmem192, Tmem209, Tmem61, Tmtc3, Tonsl, Tph2, Trim66,
Trp53i13, Tsku, Tubgcp3, Uap1l1, Ube3a, Ubfd1, Ubqln2, Uck1, Ucp3, Ugt1a6a, Usp20, Usp39, Uts2r, Vegfb, Vhl, Wipi2, Wnt2, Xrra1, Yes1, Zfp142, Zfp276, Zfp622, Zfp628, Zfp786, ZNF358,
Znrd2

Down-regulated or lower (300):
A1cf, Aadac, Ccr9, Adam18, Adgrf4, Adgrg6, Adi1, Aif1l, Alg9, Alpi, Ankrd22, Ap4m1, Aplf, Apof, Areg, Asb10, Asb17, Asf1b, Atad2, Atf7ip2, Atp10b, Aup1, Barhl1, Bcdin3d, Bet1l,
Blvrb, Bnip2, C10ORF11, C11ORF24, C14ORF79, C19ORF24, C19ORF25, C1ORF100, C1ORF54, C2, C5ar1, C6ORF15, C6ORF201, C7ORF49, C9ORF173, Calhm4, Cbx2, Ccdc154, Ccdc157, Ccdc73, Ccdc77, Cd4, Cd96, Cdc20, Cep290,
Cfd, Cinp, Clca1, Clca2, Clec4a2, Cnksr1, Col4a4, Col7a1, Cox10, Cpa1, Crem, Cryz, Csad, CST9L, Cstf2t, Cwc15, Cxcl13, Cxcl17, Cyb5r2, CYP3A5, Dcbld1, Dctpp1, Dcxr, Ddah2, Dek,
Derl2, Dhrs11, Dnm2, Dppa4, Duoxa1, Eaf2, Ebp, Egfl6, F10, Fancd2, Farp2, Fbp1, Fbxo6, Fcmr, Fezf2, Fgf5, Fiz1, Fmo1, Frzb, Ftcd, Gdnf, Get4, Gfpt2, Gin1, Gkn1,
Gnrhr, Gphb5, Gpr20, Gpx6, Grap2, Gsdma, Gtf2e2, Gtsf1l, Habp2, Haus7, Herc6, Hgfac, HLA-A, Hrh4, Hscb, Hspb3, Hus1b, Hycc2, Icam2, Ifrd2, Ift54, Il17f, Il18, Il2rb, Il31ra,
Il34, Il5, Itgb3bp, Itk, Jrk, Kcnh6, Kif11, Kif18a, Kif2c, Klf10, Krt36, Krt8, Lap3, Large2, Lca5l, Lect2, Lhx6, Limk1, Lrp10, Lrp4, Lum, Lyg1, Mab21l3, Marchf1, Matn4,
Mbl2, Mdfic, Me2, Med7, Metrnl, Mgam, Mgst1, Mical1, MMP23B, Mgat1, Morn2, Mpg, Mpzl2, Mrgprx1, Mrgprx2, Mrps18c, Pip, Mthfs, Mybpc2, Nmi, Mypn, Nat8, Neurl3, Ninj2, Nlrx1,
Nop16, Npbwr1, Nrg4, Nxnl1, Olah, Olfml3, Or10a2, OR11A1, OR11L1, Or13g1, Or2c1, Or51f2, OR7C1, OR8H1, Orc5, Otoa, Oxgr1, Pabpc4l, Papolb, Pard3b, Parp9, Pbx1, Pdc, Pde6a, Pdgfd,
Pdzk1, Pdzrn3, Ggt1, Pgk2, Pheta2, Phkg1, Phtf1, Pi4k2b, Pla2g10, Pla2g15, Plec, Plpp2, Plpp5, Plscr1, Pou1f1, Pou4f2, Ppp1r3a, Prelid2, Prkab1, Prnd, Pros1, Prr5, Prss23, Pter, Ptpn7,
Pxk, Qrfp, Rangrf, Rbm39, Rbm47, Rbmx2, Rcc1l, Rcn3, Reep4, Rgr, Rin2, Rlbp1, Rnaseh2b, Satl1, Sds, Scgb3a2, Sdc4, Sdr9c7, Sec14l3, Sectm1b, Sele, Senp1, SERHL2, Serpina10, Sfxn2,
Sgce, Sh2d4b, Sh3tc1, Slc33a2, Slc38a11, Slc44a3, Slc4a1ap, Smg5, Spata1, Spz1, St6gal1, Sult1b1, Sult2b1, Surf6, Tagln2, Tas2r146-ps1, Tcap, Tdrd3, Tekt5, Tex101, Timd4, Tmem144, Tmem17, Tmem181a, Tmem202,
Tnfrsf11b, Trib3, Trpa1, Tsga13, Tssk4, Txndc2, Ube2e1, Ube2w, Ucp2, UGT1A3, Usp43, Vma22, Vmo1, Wbp2nl, Xrcc2, Yipf7, Zbtb33, Zcchc24, Zdhhc12, Zfp422, ZNF14, ZNF267, ZNF613, ZNF705A, Zscan20

Set: nucleus of Barrington
